chemical compound accumulation: increased (cysteine)
Saccharomyces cerevisiae S288C, Saccharomyces Genome Database phenotype annotations

Parent terms: is a chemical compound accumulation: increased

Genes whose perturbation gives this phenotype (1):
- MET13 (methylenetetrahydrofolate reductase (NAD(P)H) MET13): activation, heterozygous diploid, increase in the levels of intracellular cysteine relative to wt PMID:39496525
